Acipenser schrenckii: curated Gene Ontology annotations
Source: UniProt-GOA
Evidence codes: ISS sequence or structural similarity

cytoplasm (cellular component, GO:0005737)
- K0BUQ7 (Histidine kinase/HSP90-like ATPase domain-containing protein): located in, ISS (part of liver)

nucleus (cellular component, GO:0005634)
- K0BUQ7: located in, ISS (part of liver)

negative regulation of apoptotic process (biological process, GO:0043066)
- Q0PPS8 (Leptin): involved in, ISS

positive regulation of estradiol secretion (biological process, GO:2000866)
- Q0PPS8: involved in, ISS

positive regulation of female gonad development (biological process, GO:2000196)
- Q0PPS8: involved in, ISS

positive regulation of luteinizing hormone secretion (biological process, GO:0033686)
- Q0PPS8: involved in, ISS

positive regulation of progesterone secretion (biological process, GO:2000872)
- Q0PPS8: involved in, ISS

response to estrogen (biological process, GO:0043627)
- K0BUQ7: involved in, ISS (occurs in liver)
